sphingolipid transfer activity
Macaca mulatta, Gene Ontology annotations

Removes a sphingolipid from a membrane or a monolayer lipid particle, transports it through the aqueous phase while protected in a hydrophobic pocket, and brings it to an acceptor membrane or lipid particle.

Identifier: GO:0120016
Parent terms: is a lipid transfer activity
Child terms with annotated genes: ceramide transfer activity (9); sphingomyelin transfer activity (2)
Aspect: molecular function
Evidence codes: IEA electronic annotation

Genes annotated directly (1):
- PLEKHA8 (pleckstrin homology domain containing A8): enables, IEA

Further genes annotated to more specific terms (9):
CERT1, CPTP, GLTP, MTTP, PHETA2, PLEKHA3, PLEKHJ1, PLTP, TMEM63B
